GO term: urokinase plasminogen activator receptor activity
Species: Homo sapiens
Database: Gene Ontology annotations
Description: Combining with the urokinase plasminogen activator to initiate a change in cell activity.
Identifier: GO:0030377
Synonyms: U-plasminogen activator receptor activity; uPAR; urokinase plasminogen activator receptor
Parent terms: is a signaling receptor activity
Aspect: molecular function
Evidence codes: IDA direct assay; NAS non-traceable author statement

Genes annotated directly (1):
- PLAUR (plasminogen activator, urokinase receptor): enables, IDA PMID:1689240; NAS PMID:1689240; NAS PMID:8392005
